# Liver_Skawran08_43genes_DysregulatedinSAM/GSEA

Organism: Homo sapiens
Source: GeneSigDB
Tissue: Liver
Study organism: Human
Platform: Custom cDNA Array
Source paper: PMID 18277965, Table61

Table 6. Genes found dysregulated in SAM and GSEA; the majority of the genes  that is  24 out of 45 genes  have a function in the induction of proliferation and cell cycle control

Genes (36):
SMYD2, MRPL55, CDKN1B, C1RL, MS4A4A, GNPAT, IQGAP3, IRF7, C3AR1, SAA1, TRIM22, ARID4B, LDHA, TBCE, UBE2L6, BMAL1, NAXE, MS4A6A, PYGO2, CD4, C1S, CD163, DTX4, NEK2, IFITM1,
SMPD1, SERPING1, LBR, SAA4, SCAMP3, ADM, CD14, CCT3, MS4A7, ASH1L, CDO1
